Organism: Xenopus tropicalis
Source: Gene Ontology annotations
Aspect: molecular function
Evidence codes: IBA biological aspect of ancestor

Genes annotated directly (3):
- LOC101730829 (deoxynucleoside triphosphate triphosphohydrolase SAMHD1-like): enables, IBA
- LOC116407927 (deoxynucleoside triphosphate triphosphohydrolase SAMHD1-like): enables, IBA
- samhd1 (SAM domain and HD domain 1): enables, IBA

GO term: dGTPase activity
Catalysis of the reaction: dGTP + H2O = 2'-deoxyguanosine + 2 H+ + triphosphate.
Identifier: GO:0008832
Synonyms: deoxyguanosinetriphosphate triphosphohydrolase activity
Parent terms: is a triphosphoric monoester hydrolase activity
